Organism: Homo sapiens
Source: DisGeNET, all sources
Class: Finding

Score 0.1 to 0.3 (14):
ACTA1 DES ITGA7 MYL2 NEB TPM2 TPM3 HACD1 KLHL41 GMPPB MAP3K20 SELENON MYPN KBTBD13

Disease: Fatigable weakness of bulbar muscles
UMLS: C4022591
